Organism: Homo sapiens
Source: Enrichr library Rare Diseases AutoRIF ARCHS4 Predictions
Set type: genes associated with a disease
Resource: https://amp.pharm.mssm.edu/geneshot/

Genes (200):
ABCC1, ABCD1, ADAM8, ADORA2A, AMPD3, ANXA11, AP5B1, AP5Z1, APH1A, APOBR, ARAP1, ARHGEF11, ARHGEF2, BCL3, C1QC, CAPG, CAPZB, CCDC71, CCR1, CCR5, CD14, CD274, CD4, CD40, CD68,
CEBPB, CH507-9B2.1, CHMP4B, CHPF2, CHST11, CMTR1, CREG1, CSF1R, CSK, CTDSP1, CTSA, CTSB, CTSD, CTSH, CTSS, CTSZ, CYBA, CYTH1, DHX58, DNM2, EFHD2, EHBP1L1, EHD1, EHD4, ELF4,
ELL, EMILIN2, FBRS, FCGRT, FERMT3, FLII, FLVCR2, FOSL2, FURIN, GAA, GAK, GM2A, GMIP, GNAI2, GPR84, GRAMD1A, GRINA, GRN, HCK, HELZ2, HEXB, HLA-A, ICAM1, IER3, IFI30,
IFNGR2, IGF2R, IL10RA, IL1RN, IRF5, ISY1-RAB43, ITGAX, KHNYN, LAMP1, LAP3, LAPTM5, LASP1, LGALS9, LILRB1, LILRB2, LILRB3, LILRB4, LITAF, LRP10, LYN, MAN2B1, MAP2K3, MAPKAPK2, METRNL, MGAT1,
MMP19, MOB3C, MOGS, MSC, MSN, MVP, MYH9, MYO1G, MYO9B, NADK, NCF2, NFKB1, NFKB2, NFKBIE, NINJ1, NOD2, NPL, NUCB1, OGFR, OSCAR, PACSIN2, PARP10, PFKFB3, PIK3AP1, PIK3R5,
PILRA, PIM3, PLAUR, PLEKHM2, PLEKHO1, PLEKHO2, PNPLA6, PPIF, PPP1R18, PPP6R1, PRKCD, PSAP, PTPN1, RAB35, RAB5C, RAB7B, RAPGEF1, RELB, RHOG, RIPK1, RNF19B, RPS6KA1, SBNO2, SDF4, SECTM1,
SEPTIN9, SH3BP1, SIGLEC1, SIGLEC9, SIRPA, SLAMF7, SLC15A3, SLC16A3, SLC2A6, SLC43A2, SPHK1, SPI1, SQOR, SRC, STAT6, STK40, STX11, STXBP2, SZRD1, TAP1, TBC1D2B, TCIRG1, TFE3, TGFB1, THEMIS2,
TICAM1, TLN1, TLR2, TMBIM1, TMEM127, TNFAIP2, TNFRSF14, TNFRSF1A, TNFRSF1B, TNIP1, TOM1, TRAF1, TRIM25, TRIP10, TYK2, TYMP, UNC93B1, UPF1, VASP, WDR1, WDR81, ZC3H12A, ZDHHC5, ZNF710, ZYX

Set: Cervical intraepithelial neoplasia
